# NONHSAG011382

Organism: Homo sapiens
Source: miEAA, NPInter mature

microRNAs (3):
hsa-miR-129-2-3p, hsa-miR-212-5p, hsa-miR-129-5p
